Organism: Schizosaccharomyces pombe
Source: Gene Ontology annotations
Aspect: biological process
Evidence codes: IBA biological aspect of ancestor; IDA direct assay; IMP mutant phenotype

Genes annotated directly (4):
- pvg1 (Golgi pyruvyl transferase Pvg1): involved in, IMP PMID:15173185; IDA PMID:23422075; IMP PMID:23422075
- pvg2: involved in, IMP PMID:15173185; IMP PMID:23422075
- pvg3 (galactosylxylosylprotein 3-beta-galactosyltransferase Pvg1): involved in, IMP PMID:15173185; IMP PMID:23422075; IBA
- pvg5: involved in, IMP PMID:15173185; IMP PMID:23422075

GO term: 4,6-pyruvylated galactose residue biosynthetic process
The chemical reactions and pathways resulting in the formation of the pyruvylated galactose residue 4-6-O-[(R)(1-carboxyethylidine)]-Gal-beta-1,3-. The galactose residue is part of a larger polysaccharide chain.
Identifier: GO:0051072
Synonyms: 4,6-pyruvylated galactose residue anabolism; 4,6-pyruvylated galactose residue biosynthesis; 4,6-pyruvylated galactose residue formation; 4,6-pyruvylated galactose residue synthesis; 4-6-O-[(R)(1-carboxyethylidine)]-Gal-beta-1,3 biosynthesis; 4-6-O-[(R)(1-carboxyethylidine)]-Gal-beta-1,3 biosynthetic process
Parent terms: is a polysaccharide biosynthetic process
